# rno-miR-134-5p

Organism: Rattus norvegicus
Source: miRDB v6.0
Method: targets predicted by MirTarget, scored from 50 to 100; a score above 80 is most likely real

Predicted targets, score 80 to 90 (32):
Ak7, Anks6, C1h6orf120, Cacna1b, Ccdc169, Cdh9, Chfr, Cldn8, Cul5, Etv5, Fam120b, Lgals3bp, Lrrc28, Mospd1, Mpp1, Neurod6, Nin, Nptxr, Opn1sw, Pgm2l1, Pla2g12a, Pld1, Ppm1l, Rtn4rl1, Sema5a,
Slc25a34, St3gal6, Taf11, Thbs2, Vezf1, Wnt9b, Zdhhc9

Predicted targets, score 90 to 100 (8):
- Sptan1 (spectrin, alpha, non-erythrocytic 1)
- Ppp1r7 (protein phosphatase 1, regulatory subunit 7)
- Slc25a5 (solute carrier family 25 member 5)
- Prdx1 (peroxiredoxin 1)
- Mrpl3 (mitochondrial ribosomal protein L3)
- Map4k3 (mitogen-activated protein kinase kinase kinase kinase 3)
- H6pd (hexose-6-phosphate dehydrogenase (glucose 1-dehydrogenase))
- Cep41 (centrosomal protein 41)
